Organism: Saccharomyces cerevisiae S288C
Source: Gene Ontology annotations
Aspect: molecular function
Evidence codes: IDA direct assay

Genes annotated directly (1):
- FPT1 (chromatin-associated RNAPIII regulator FPT1): enables, IDA (part of cellular response to nutrient levels) PMID:37995691

GO term: tDNA binding
Binding to DNA sequences encoding transfer RNA.
Identifier: GO:0071443
Parent terms: is a sequence-specific double-stranded DNA binding
